sdha
Homo sapiens, Harmonizome dataset GeneRIF Biological Term Annotations

succinate dehydrogenase complex, subunit A, flavoprotein (Fp). This gene encodes a major catalytic subunit of succinate-ubiquinone oxidoreductase, a complex of the mitochondrial respiratory chain. The complex is composed of four nuclear-encoded subunits and is localized in the mitochondrial inner membrane. Mutations in this gene have been associated with a form of mitochondrial respiratory chain deficiency known as Leigh Syndrome. A pseudogene has been identified on chromosome 3q29. Alternatively spliced transcript variants encoding different isoforms have been found for this gene. [provided by RefSeq, Jun 2014] (NCBI Entrez Gene Database, 6389)

Set type: biological term
Association: gene-biological term associations from literature-supported statements describing functions of genes
Measurement: association by literature curation

Genes (11):
- SDHB (succinate dehydrogenase complex iron sulfur subunit B)
- SDHD (succinate dehydrogenase complex subunit D)
- SDHC (succinate dehydrogenase complex subunit C)
- HIF1A (hypoxia inducible factor 1 subunit alpha)
- SDHA (succinate dehydrogenase complex flavoprotein subunit A)
- PDGFRA (platelet derived growth factor receptor alpha)
- SDHAF1 (succinate dehydrogenase complex assembly factor 1)
- IGF1R (insulin like growth factor 1 receptor)
- LONP1 (lon peptidase 1, mitochondrial)
- KIT (KIT proto-oncogene, receptor tyrosine kinase)
- SDHAF2 (succinate dehydrogenase complex assembly factor 2)
